# ZFP1 (ZFP1 zinc finger protein)

Organism: Homo sapiens
Source: ChEA3 tissue library, osteoblast
Content: genes co-expressed with the factor in samples of this tissue

Co-expressed genes (300):
CREB1, PPP2R5E, SMARCAD1, GNPAT, SMAP1, RDX, IPO8, QSER1, ZBTB6, AGPS, KRAS, MARCHF7, ZNF770, PDIK1L, PBRM1, POT1, ABCD3, ALG10B, ZNF184, GNB4, LATS1, ZNF507, MMGT1, KIF1B, ADNP,
AZIN1, FAR1, METTL4, CILK1, BAG5, TSEN15, PDS5B, AGTPBP1, EXOC5, SLC36A4, PLEKHF2, PPP3CB, PGGT1B, PTAR1, ZBTB11, THAP12, ELMOD2, GTF2A1, ZNF180, NIPBL, LRRC37BP1, CGGBP1, RBM41, PAFAH1B1, SLC30A9,
SIRT1, AKAP11, GNPDA2, MYNN, PAK2, CCDC88A, PJA2, KPNA3, SOS2, C2orf69, IREB2, UBTD2, ZNF569, ETAA1, PPP4R3B, DPP8, NCBP1, DESI2, HLTF, PPP4R2, ZKSCAN2, ZNF678, GUF1, POLK, LTN1,
RANBP6, CEP290, SIKE1, HECTD2, BMPR2, ARMC1, NUDT11, ALKBH8, ODR4, ZC2HC1A, BCLAF1, MTMR6, SCAF11, CAMSAP2, RAB6A, PGAP1, KLHDC10, ZNF518A, STAM2, U2SURP, MAGI3, MIER3, JAK2, WDR47, UBE2Q2,
NUDT12, HOOK3, TMX3, HCFC2, CLOCK, THNSL1, FBXO28, USP16, ZBTB14, PUM2, CD58, RAD17, DPY19L3, MED14, COMMD2, GPATCH11, PDS5A, TRMT5, CUL5, RSPRY1, FBXO11, FKTN, DHX36, ZNF146, KLHL9,
RC3H2, ZNF454, MTMR9, EIF4G2, ATG4C, FPGT, RBM27, LRRC40, HYCC2, XPO4, ZNF354C, WDFY1, PLEKHA8, ZHX1, FBXL3, C14orf39, MTX3, ANKRD50, ARMC8, FER, MBLAC2, TADA1, CDC73, KMT5B, CASD1,
TOMM70, SHOC2, ARFIP1, PIBF1, USP14, NUP133, HMG20A, ZMYND11, ZFP62, SPOPL, EPC2, XPO1, RPS6KB1, PRKD3, MAPK1, PLCL1, TNKS2, DPY19L1, ZNF260, ZNF614, WNK3, VCAN, TET3, ZNF441, ZMYM4,
RHOT1, TRUB1, CCNT2, RAB14, LANCL1, ZNF92, KLHL28, WDR41, UBE3A, ASB7, PHIP, UFL1, CAPRIN1, SMC5, DUS4L, TWF1, GAREM1, CTCF, IBTK, RWDD4, PUS7, BLMH, PHF20L1, SMAD5, NAA25,
PAPOLA, SRBD1, RBM12B, RBM26, RNF19A, ZBTB26, FCF1P2, MMP16, ZFHX4, ZNF322, ICE1, DNM1L, LRRCC1, STAG1, BMI1, CDC42SE2, MAP3K2, TOP2B, FSD1L, TET2, IKZF5, MAN1A2, WRN, SLAIN2, OTUD6B,
PLAA, DSTNP1, ABRAXAS2, TRMT1L, NHLRC2, SOS1, SMC6, TAOK1, AKT3, THUMPD1, RIF1, KIAA0232, ZNF112, OSBPL11, DCTN4, JAM3, ACTR2, OPA1, EPRS1, DNAH10OS, RAB30, ACER3, ACSL3, SMIM14, MBTPS2,
ING3, MED1, ZNF148, MTMR12, ARMCX5, PPP1R12A, API5, RP4-657E11.10, TRAPPC11, PDZD8, ZNF41, ZNF433, HIPK1, GNAQ, RBAK, MARCHF1, ABHD13, ZNF624, SGPL1, FAM220A, ARL5B, UBR1, QKI, RAPGEF6, FBXO3,
LRRC49, ZFR, MFAP3, FOXJ2, LPGAT1, UBE2G1, THAP9, CHML, UBLCP1, YWHAZ, ZBTB33, RNGTT, ZNF25, GLYAT, ARL5A, ZDHHC21, GAP43, CTNNA1, GAS2, SUCLA2, FBXW11, TARS1, SPAST, MORC3, ATPSCKMT
